Organism: Homo sapiens
Source: miEAA, miRTarBase mature

microRNAs (20):
hsa-let-7b-5p, hsa-let-7c-5p, hsa-miR-129-2-3p, hsa-miR-1301-3p, hsa-miR-17-5p, hsa-miR-183-5p, hsa-miR-18a-3p, hsa-miR-18a-5p, hsa-miR-193a-3p, hsa-miR-193b-3p, hsa-miR-26a-5p, hsa-miR-324-5p, hsa-miR-331-3p, hsa-miR-342-3p, hsa-miR-484, hsa-miR-503-5p, hsa-miR-615-3p, hsa-miR-92a-3p, hsa-miR-93-3p, hsa-miR-93-5p

microRNA set: TUT1
